Disease: osteogenesis imperfecta type 2
Species: Rattus norvegicus
Database: Alliance of Genome Resources disease annotations
Description: An osteogenesis imperfecta that is characterized by bone fragility and perinatal lethality and has material basis in dominantly inherited mutations in the COL1A1 gene on chromosome 17q21.33 or the COL1A2 gene on chromosome 7q21.3.
Identifier: DOID:0110341
Synonyms: OI2; OIC; OI type 2; OI type II; osteogenesis imperfecta congenita; osteogenesis imperfecta congenita, perinatal lethal form
Parent terms: is a autosomal dominant disease; is a osteogenesis imperfecta
Evidence codes: IEA electronic annotation

Associated genes (3):
- Col1a1 (collagen type I alpha 1 chain): implicated via orthology, IEA based on COL1A1 (Hsa), Col1a1 (Mmu)
- Col1a2 (collagen type I alpha 2 chain): implicated via orthology, IEA based on COL1A2 (Hsa)
- Smpd3 (sphingomyelin phosphodiesterase 3): implicated via orthology, IEA based on Smpd3 (Mmu)
